# positive regulation of mitotic cytokinesis

Organism: Bos taurus
Source: Gene Ontology annotations
Aspect: biological process
Evidence codes: IEA electronic annotation

Any process that activates or increases the frequency, rate or extent of mitotic cytokinesis.

Genes annotated directly (1):
- WNK1 (WNK lysine deficient protein kinase 1): involved in, IEA

Further genes annotated to more specific terms (4):
ARF6, NUP62, KIF20B, ECT2

Identifier: GO:1903490
Synonyms: positive regulation of cytokinesis after mitosis; up regulation of cytokinesis after mitosis; up regulation of mitotic cytokinesis; up-regulation of cytokinesis after mitosis; up-regulation of mitotic cytokinesis; upregulation of cytokinesis after mitosis
Parent terms: is a positive regulation of cytokinesis; is a regulation of mitotic cytokinesis
Regulates: positively regulates mitotic cytokinesis
Child terms with annotated genes: positive regulation of mitotic cytokinetic process (4)
